# regulation of macrophage activation

Organism: Homo sapiens
Source: Harmonizome dataset GO Biological Process Annotations
Set type: biological process
Association: gene-biological process associations from curated gene annotations
Measurement: association by literature curation

Any process that modulates the frequency or rate of macrophage activation. (Gene Ontology, GO_0043030)

Genes (24):
- BPI (bactericidal permeability increasing protein)
- CD74 (CD74 molecule)
- HSPD1 (heat shock protein family D (Hsp60) member 1)
- IL13 (interleukin 13)
- IL31RA (interleukin 31 receptor A)
- IL33 (interleukin 33)
- IL33R (interleukin 33 receptor)
- IL4 (interleukin 4)
- IL4R (interleukin 4 receptor)
- LBP (lipopolysaccharide binding protein)
- MIF (macrophage migration inhibitory factor)
- MUC5B (mucin 5B, oligomeric mucus/gel-forming)
- NR1H3 (nuclear receptor subfamily 1 group H member 3)
- PLA2G10 (phospholipase A2 group X)
- RORA (RAR related orphan receptor A)
- SHPK (sedoheptulokinase)
- SLC7A2 (solute carrier family 7 member 2)
- SNCA (synuclein alpha)
- SPACA3 (sperm acrosome associated 3)
- TFF2 (trefoil factor 2)
- THBS1 (thrombospondin 1)
- TNIP2 (TNFAIP3 interacting protein 2)
- WNT5A (Wnt family member 5A)
- ZC3H12A (zinc finger CCCH-type containing 12A)

Link: http://amigo.geneontology.org/amigo/term/GO:0043030
